microRNA set: CUCACAC
Species: Mus musculus
Database: miEAA, miRBase Seed family mature

microRNAs (1):
mmu-miR-342-3p
